# medial geniculate nuclei

Organism: Homo sapiens
Source: Harmonizome dataset Allen Brain Atlas Prenatal Human Brain Tissue Gene Expression Profiles
Set type: tissue
Association: gene-tissue associations by differential expression of gene across tissues
Measurement: gene expression by microarray

High expression (905):
RHEX, GOLGA2P7, MAEL, HPSE2, SERPINE1, ARHGAP5-AS1, KRTAP13-2, KLHL41, TECPR2, KCNH8, CSRP3, CYB5R2, CERS6, FAM184B, LAMTOR2, PRICKLE1, CRH, PLEKHA1, GOLGA2P10, PTGR3, CATSPERZ, OR14I1, NR1D1, RAB25, PKP4,
ICA1, MGST3, CLDN15, DRC1, WDR1, FNDC1, CDKL5, CHGA, TUBA8, EPHB3, RASSF5, SIK3, SYT9, TMEM41A, HCCAT5, MARCHF3, PRIMA1, MTUS2, LGI2, BMERB1, HCRT, DGKD, PITPNM1, TP53AIP1, PPP2R5B,
SLC37A1, TSLP, DPP3, IDI1, WLS, LINC00207, CCDC85C, AFAP1-AS1, VPS13D, SFRP5, SHC2, SLC24A3, PHYH, TPD52, CRISPLD2, NABP1, TES, JDP2, BCAT2, OR52N4, CPEB3, RIMBP3, KCTD8, GNAZ, LYPD8,
YAF2, NECAB2, MRAS, CLMN, KCNN1, TAFA4, CAMK1D, NTM, UCP1, KCNJ5, ERICH5, FRMPD2, PSMG3, OXTR, PTPN3, VTI1B, UROS, LTK, SH3RF2, FAM241B, STPG1, GSG1L, CCDC124, RAB33B, ATP11A,
TINCR, DEAF1, OLFM1, ARVCF, CRTAC1, BTBD3, ELFN1, PTGER3, KCNA4, DUSP28, PALM2AKAP2, SYCP1, CSPG4P2Y, LOC150519, PEBP1, ASGR1, ECHS1, MINAR2, TBC1D8, WDR83, LEF1, RGS16, IKBKE, MEF2A, GALNT14,
MAP6D1, SSUH2, GOLGA1, TPRG1L, MGC12916, ARG2, TPRXL, B3GNT7, SASH1, PSME3, RORA, RASGRP2, INSYN2A, TPM3P9, ISX, JADE1, TAT, ADAM19, KCNH5, PKIB, AMBRA1, TPM3, SLC12A8, TIMM23, ATOSB,
LRP2, SEPTIN4, SMPD3, MGAT3, AP3S2, POLR2F, CETN1, ITGB1BP2, SCMH1, RIMS1, NTMT1, PTK2B, DBP, METTL21A, ADGRL1, GRXCR1, PRMT8, ADAP1, RDH12, DAGLA, CBLN2, PLEKHB1, PCDHA5, FAM20C, RASL11A,
GBX2, TLCD3B, GHR, SYNPO2L, LINC00471, GNG4, CFL1P1, VAV3, SPTSSB, UBTD1, ESYT3, ATP6V1H, MIGA2, PTP4A3, GABBR2, SNN, IP6K3, CDK20, NT5C3B, FYN, TSPAN2, B3GAT2, HSD11B2, HDC, CRYGD,
DLST, STXBP6, NKD1, HTR7, TPMT, SMPX, SPINK6, GABRR1, TAC1, POMT1, NTNG1, MARCHF2, TMEM139, TAS1R1, ITGA8, KIRREL3, VPS8, HOOK2, LIN7A, FAM120A2P, MCF2L-AS1, CYFIP2, MYOF, SERHL2, DPYS,
CCNI, C19orf12, ANO3, LRRTM3, HIC2, RPS6KA4, RASA3, NTAN1, TAFA1, RADIL, ZNHIT1, FRRS1L, SSTR4, ZNF488, CLSTN1, AARSD1, CDC37, CTNNBIP1, STOML1, TSPEAR, VDAC1P1, LOC441052, SLC38A8, LOC440934, RIT2,
FBXO7, KIF6, FBXL2, WHR1, RNF220, UBAP2, AP2A2, TUBB8, GNB2, AP3D1, PCDHA1, C11orf87, STUB1, IGSF21, ARL2, LIPH, CACNB3, EEPD1, OLFM3, N4BP3, CARS2, PRMT6, FOXRED2, DHRS12, FIG4,
R3HCC1, ST3GAL1, LRRC39, SMTNL2, PYROXD2, XPNPEP1, OGFRL1, CIT, MRPS18B, PVALB, CNDP2, LINGO2, RNF14, KDM4D, RGS19, PPP1R1A, PCDHAC2, TRIM55, SCUBE3, MARK4, VPS9D1, VDAC1, COMMD9, TTTY6B, MYOT,
TADA3, ARHGEF17, PTH2, FZD9, NSG1, TSPAN16, FZD10-AS1, PARP6, GSTP1, HMOX2, OPCML, CRYBB3, RGS3, TENM2, NUDT16L2P, TOX2, NEDD8, IGFBP5, ADAM23, ACOT7, ETNK2, SH2D3C, FBXL16, ADAM12, GPX4,
TBC1D24, AKAP6, GALNTL6, PSMD4, LOC100130100, TCAP, PGAP6, IKZF4, MRPS15, POLDIP2, FAM24B, DNAAF10, STAT4, PITRM1, RAB35, TEX38, YWHAZ, P4HA2, TRAPPC12, UNC13A, ELP1, C2CD2, KLF6, SLC5A11, TESK1,
LOC100128775, CCDC92, CMPK2, CIB2, MYO18A, CALML3, SV2C, ACHE, ARF1, HS3ST5, RNF10, CACNA1C, STMN3, STAMBP, CIART, PNOC, S1PR2, PBX4, GSK3A, NALF1, SPOCK1, VTCN1, MYO9A, PYY, EHD1,
HRAS, MTCH2, LCMT1, CA10, ICMT, PPP1R13B, DGCR2, RASL10B, EPHA1, UNC5B-AS1, LRRIQ4, RAB22A, ASPSCR1, PLXDC1, SDC1, KCND2, ATCAY, LRTM2, INPP5A, TCP11L1, OTUB2, MAPT, MYF6, SOX13, NRN1,
TSR3, STMN4, PUSL1, HACL2, IGSF9B, SURF2, BRICD5, HK3, EPHA8, MGA, SIRT2, ATP2A2, TNR, NRXN1, LINC01346, NAV1, MAFK, SLC6A4, ADGRD1, NGF, UBE2M, DMBX1, MED24, DCTD, MTMR2,
HSD11B1L, LOC644006, LOC284648, PATJ, ISYNA1, DMKN, RTL8C, KLHL33, ANKRD9, OR1A1, PMM1, PRL, ELMO2, GDPD5, TMEM163, PDGFA, COPS6, MYO7A, YJEFN3, PCP4, NAGS, C11orf24, RIMS3, NRXN3, TBCD,
SLITRK5, MPPE1, TLN2, PIP5K1C, ARPC5L, SYT1, ABCA3, LOC100133920, DECR2, PRDX5, SIRT3, ASTN1, HOXA-AS2, NACC1, GUK1, MAGIX, CRACR2A, GNAL, MTHFD1L, ST7-AS1, PPP2R5D, VPS25, NTS, TMEM53, IL1B,
VAT1, KITLG, TENM3, CFAP410, LINC00305, LDB2, CORO2A, MED8, SNX21, ZFHX3, LINC00310, PANX3, FRMPD1, DNLZ, ENTREP3, ABTB3, DGLUCY, DNAJC27, TFB1M, ATG4B, SLC22A25, SYT3, CHST11, ZDHHC16, MACROH2A2,
TBC1D22A, NKD2, ST3GAL3, CYP19A1, COPS7A, OTX2, PCBP3, C1orf216, STAC, PIK3R3, TCF7L2, SH2D5, PEDS1, SLC6A8, RGPD4-DT, CLTA, CLMP, ZFYVE21, MAPKAP1, EEF2KMT, QTGAL, TMEM205, SLC35E3, FIS1, SAMD5,
MECOM, ELOC, INPP4B, CRHR2, ARHGDIG, DGCR5, DNAAF1, ZNF470, NSUN5P1, PERP, PSPN, KCNJ14, ARHGAP32, PGAP4, ACSM6, CNTN4, TMEM120A, KRTDAP, FOXP2, ISG15, RAB11FIP4, DNASE1L1, FGF13, PI4K2A, SLC12A5,
KCNC1, LARS2, MMP12, KCNK10, COX8C, PDP2, KIAA1549L, KLHL13, LEFTY1, HRC, SRPRA, UBE2K, ITPA, COL23A1, PPL, CYB5A, GATD3, BRSK2, PLCH2, KCNQ3, NAA80, KIF17, LSAMP, LIN37, MYH15,
LOC407835, ARHGAP5, ADRA1D, CHRNB4, UBE2E2, POGK, LEKR1, NKIRAS2, CAPN1, MAEA, PCBD1, CAPN6, CYSTM1, NR1D2, NBL1, PEMT, COA8, PCOLCE2, TMEM127, EHD4, PSMC1, ULK2, TTLL11, AQP11, ZNF648,
CDR2, CYSRT1, CNTN6, MRGPRX1, PANK2, SNCB, IHH, IGKV1D-8, OR7E91P, KIAA1671, SOX14, TCEAL7, SSU72L6, PARP3, NR4A1, PSMC1P4, CLEC4D, TMEM169, R3HDM1, MRPL34, ABR, FAM86JP, GPR162, SAA4, REPS1,
FBXO9, DERL1, PCNX3, TUBA3C, MARS1, KRT33A, PHPT1, ICMT-DT, COLGALT1, STK25, SPRING1, IDH1, AP2M1, PDZK1IP1, FAM86C2P, LKAAEAR1, TMCC1, COTL1, HOXA11, PDE1B, CORO6, ZDHHC7, EDEM2, ANKIB1, FUCA1,
MYL3, LYZL1, DDA1, POU6F2, MTOR, LRFN5, LMTK1, MTFR1L, GRWD1, GRIN3A, C8orf33, RABGGTA, UBE2MP1, CAMK2N2, SUSD5, NTHL1, STRA13, SORCS2, DNAJB2, APP, NDUFAF1, NT5DC2, NETO2, STK39, CSPG5,
DDHD2, COL13A1, LGR4, ANKEF1, EVL, GARS1, ALKAL1, CARMIL3, FZD10, NDUFV1, NICN1, YEATS2, CEP170B, RASD1, TUBGCP5, CITED2, PHACTR2, ACOX3, UNC13C, GAS8-AS1, ACTRT3, MCHR1, LOC344967, FAM156A, TBC1D16,
PLPP1, CHST2, SYNGR3, SLC9D1, M1AP, MAP1LC3A, COA3, HK1, NUDT16L1, BMAL1, PLEKHJ1, ACTC1, NQO1, CBLN4, PDGFRL, MGC45800, CLPB, TSPAN17, BCL2L10, DDIT3, SMARCD2, GALNT9, LOC645769, DOLPP1, LAMP1,
REG1A, PGAM4, PVR, PCK2, PSME3IP1, ZNF471, TNFAIP1, CX3CL1, ZFYVE19, MPO, PODXL2, CCDC148, ADCYAP1, SNX17, RRAGB, LRFN1, TMEM47, TCERG1L, INSYN1, PCDH7, TLNRD1, LRRC49, SLC9A7, BRSK1, RANBP17,
MOCS1, CLRN3, ZDHHC8BP, SAMM50, CHCHD4, NPTX2, NDUFS6, POU2F2, SMAP2, TSHZ1, PDE8A, GRIA4, PLOD3, DCAF5, ZBTB4, HOMER2, WDR93, ATAD3A, CAPN13, COCH, PACS1, NDUFB9, CARD19, SLC17A6, GTPBP1,
SCN1A, UPRT, GPC5, CPNE4, INA, PHLDA3, WHRN, ABCC4, MYBPC2, TNP2, TUBG1, LYPLA2P1, SMURF1, PSMB6, C1orf74, MANBAL, NBAS, GORASP1, BANK1, MRPL28, SYNDIG1L, XRRA1, UQCR10, HS3ST1, FIBP,
TSPAN1, MAGI1, MAP4, TACO1, WSCD1, POTEF, MGAT5B, RHBDL3, APOOL, TMEM38A, SGSM2, PBX3, PGAM1P5, KRT12, ATG101, CFAP251, KCNK4, IMMT, RPE65, KIAA0930, FSTL4, NEFL, GRM4, SLC66A1LP, SMS,
LGI3, TAAR5, OVOS1P, COMTD1, FLOT1, NEFM, EPHX1, IFFO2, ABHD8, CCNE1, DUSP26, CNTN5, EHD3, SMARCD3, LUZP1, ARHGEF33, TBC1D28, NMB, FAM13B, ATXN7L3, CDKN2D, PDZRN4, VSTM2B, LMO1, BSND,
CUL9, GADD45GIP1, STX1A, DUSP8, THAP4, DEF6, DEFB104A, USP32, FGF17, FAM149B1, BRINP3, ATP6V0D1, PRDM11, TCF21, CCM2, SLITRK6, CHRNA3, DPF1, LOC100126784, MSL1, NSUN5P2, HES5, RWDD2B, ETS2, ACSL3,
FADS3, CNP, CXCL3, UBAC1, DOK1, KAT2A, WFDC12, SLC46A1, GNAS, MAGEF1, FXYD7, MYOZ1, SEPTIN6, FYRD1, MMAB, PMEL, KCNMA1, HTR1E, MC1R, BASP1, ZNF653, C2, AIFM3, MAJIN, RAB5A,
ELAC2, RPS6KC1, RAP1GAP, POU2F1, CFAP47

Low expression (661):
PDS5B, CDC73, MGC70870, TMEM59, NUDT4, CTBP2, AIMP1, SNX25, NCKAP5, RPS24, SORCS3, NTN4, CNR1, ANAPC10, IRS1, RPL39L, ANKFY1, TXNDC15, NUDT4B, RHBDD1, GRAMD4, LAMC1, TOMM7, USP16, SLIT2,
CDH11, MTREX, PLAG1, CTBS, FRMD6, SNRNP48, BKGD, SNHG12, COQ8A, EXOSC8, MBOAT2, C1GALT1, ZMIZ1, AKAP13, USP15, EPHB1, SCGN, UBR7, NPY, RPL22L1, DUSP19, CHTF18, PAIP2B, RPA4, DLX6-AS1,
PALS2, MKLN1, PCMTD2, RPS27, CTBP2P4, SMARCA2, XIST, LSM5, PPP2R3A, SPEN-AS1, MSRB2, CD109, CNN3, CTDSPL2, TTC14, EEA1, ARHGEF19, TARBP1, SNRPD2, CCDC28A, KIF20B, CSNK1A1, COA4, HDAC9, C5orf34,
TSPO, FCHO2, INTS6, GRIN2A, MRPL42, KCNJ2, CKLF, CLNS1A, CBFB, CDKN2AIP, EFNA1, RBM39, NUDT21, HBP1, CNIH4, ATXN3, METAP2, CCDC121, RBM28, NUFIP1, INTS10, RPL39, CERK, CWF19L2, RBIS,
TRERF1, TBC1D15, FPGT, RPL23, ISLR2, HSCB, MTRR, RPS29, ATOSA, FRZB, CTSB, PTPRK, ERBB4, N4BP2L2, H4C6, PENK, TOPORS, EPHA5-AS1, NTRK3, BTN3A1, EPHA5, MRPL50, SIVA1, ELF2, STXBP4,
RNASEH2C, SPATA9, RNMT, WDHD1, KLF3-AS1, ARHGAP28, SF3B6, CCNH, CWC27, SAYSD1, EPHA7, LOC100128108, LOC646999, HNRNPC, ZBTB33, SNX13, CCDC152, RGL1, ENOX2, ELL2, MCUB, LUC7L3, MRPL42P5, TAB2, GAS1,
CLSPN, MALAT1, HDAC4, CLHC1, WDR36, SLU7, GOLGA4, RPS15A, LINC03124, ZNF704, RBM25, PRPF38B, RPS20, IRS2, PTPRG, LBR, FOCAD, LINC00597, PRPF40A, ST18, ZNF536, CNTN3, SLC9A2, MAPK1IP1L, PTGFR,
USP30, TMEM256, NAALADL1, ARAP3, GRHL3, LRRC70, NUP37, THEMIS2, LAPTM4A, RIGI, TPT1P9, IFT70B, AHSA2P, SRSF10, GBGT1, GIN1, H4C13, RPS27L, KRT6C, SHMT2, SP8, KRTCAP3, CUL4B, AFAP1L1, TM4SF4,
SSTR2, PIN4, MBNL3, WAPL, MTHFD2L, MUTYH, CES3, PRKD1, ZNF671, PIBF1, GAS2L3, FAM117B, FRAT1, RPL30, WNT16, UPP2, CRIM1, MAP7, THOC2, ASXL3, TRAM1, UPF3B, IGFBP4, PLA1A, DNAJC1,
MORC3, RRM2B, PCDHB16, HNRNPU, N4BP2L1, COX16, PHF20L1, DENND4A, CUBN, SEC24D, WRN, USP25, CAV1, ZBED5, DDX4, ABI3, LOC100288911, H4C9, FHL5, DLG1, MACF1, LTBP3, COMMD3, APC, FLRT2,
VPS37A, MIR9-2HG, RCBTB2, ZNF292, KRI1, ATF7, SLK, FUNDC2, SLC6A16, TAGLN2, CCDC142, PCMTD1, PLRG1, KCNG1, SLC25A36, SOX5, UBR2, LINC00687, PTPN2, IFT70A, FAT4, NET1, CFAP44, ANGPT2, ARL17A,
SNAPC1, GSE1, SIAH3, ZNF280D, ESCO1, PCSK5, ATP6V1G1, UXS1, PELI1, SNHG5, CETN3, PRIM1, CAND1, PPP1R13L, RPL23AP82, HTR1F, ZEB2, SCGB1D4, HRCT1, PHLDB3, TCF4, DCN, SMN2, DLX2, IRF7,
VRK1, INTS6L, TMX3, YTHDC2, DNAJA1, TBL1XR1, VAX1, H4C11, ANKRD37, CREBZF, LRIG3, RPL32, MED20, LINC01549, PSMA3-AS1, GTF2F2, LY6G6D, FDFT1, MIRLET7BHG, CHRNB3, FBXO28, EAPP, PPIL4, MON2, NKX2-1,
GALNT10, USP1, ST3GAL6, LEMD3, LOC283701, NUDCD1, DLX6, DTWD1, NMNAT3, SNRPD2P1, ACER2, SNX7, SEPTIN10, TSR1, NIFK, MED31, CWC22, RPL36AL, KLHL28, RPL37, GLA, HMCN1, GNL3, FUOM, ZNF497,
EFS, CAT, GPATCH8, TFAM, RND3, TMEM97, ERO1B, NR4A2, NFIB, GRIA3, FNIP1, LMO3, PGBD3, PHTF2, DYNLT1, ITCH, SELENOH, GINS2, SERPINA5, PHYHIPL, ZNF687, PIP5K1B, TPT1P4, DDX10P2, MRPL13,
SNORD81, IFI16, PAPOLA, BTG1, LINC01205, C14orf93, CEP20, CLDND2, TMA7, BOLA1, E2F5, KIN, RMP64, PDE1A, A1BG, MYO5B, MMP16, ZNF235, MED30, ASCL2, IZUMO1, ZC3H8, NDUFB4, ARID4A, LOC100129492,
CCDC81, UFL1, TRAPPC3L, MTDH, GAS5, SYPL1, AICDA, PLXNA4, CRLF3, NCBP1, RPL26, PTMA, ZNF780B, ADGRV1, H4C5, DPM1, PHEX, KLF3, NKX2-8, ZFAS1, B4GALT1, ARID2, CLEC4A, ZFP62, ZNF644,
RPS23, MTR, BTF3L4, GKN2, FKBP7, PTK7, ADRA2A, GBP7, PRKD3, STUM, LLPH, EGFL8, CHP2, POGLUT3, FAM107B, ZNF22, ZCCHC3, MYO5BP2, RPS14, FDXACB1, E2F6, GRIA1, AGPAT4-IT1, BCL2L11, STIL,
SPATA18, ZNF451, HAUS4, BMPER, ZNF14, DDI2, ZNF300, CRLS1, PIK3C3, ZSWIM8, NBEAL1, CREBRF, CHD9, PRKACB, ASB3, ESYT2, AIM2, ANKRD36C, TMEM223, SYCE2, ZNF236, MRPL53, TYW1, TMEM98, RSBN1L,
NSMCE4A, PTRH2, NAPRT, MAK16, NUP88, HPS5, TENT2, TIFA, TET1, ASF1A, RPA2, HMX1, RPS28, SND1-IT1, TMBIM4, ARID4B, ITGA11, ICE2, UBA2, RPAP2, RFFL, GEMIN8, FNDC3A, TOGARAM1, TIPIN,
SNHG1, ZNF571, GEMIN4, TONSL, TMEM74, RPS6KA5, FRAT2, REPS2, LRP6, SIRT1, ELP2, RPL17, ATP2B4, MAF, HLA-F-AS1, OGA, SUCO, RBM18, SLC71A2, ST8SIA5, MRPS18C, APOBR, MLH1, YPEL5, NUP58,
IGSF9, STC1, LYVE1, LOC441454, RPEL1, ELOVL2, LMO4, EPB41L5, RBM8A, PRPF18, PKN2, CCDC77, UBR1, CFAP73, RB1CC1, CNOT4, KCNA2, IER5, H4C12, MRGPRG-AS1, TTC38, EIF3A, CATSPERB, SMU1, STX17-AS1,
ZNF558, RNF168, RICTOR, JAG1, ZBTB16, KLHL14, DENND11, NEMP1, ZNF699, H2BC5, TENT5C, EPHA6, ZSCAN26, LOC100132977, USP13, BST1, EMG1, RPL7, CLEC18A, CHD1, LINC00260, MTIF3, CHMP1B, CDC50A, TBX1,
BMPR1A, MCCD1, GPC4, CEBPZ, AFG2A, ZNF184, ESF1, ALDH1A3, ZNF180, THAP2, PILRB, INO80C, ARHGEF35, CERKL, SCML2, GNB4, H1-4, RPL23A, SLAIN2, GPR83, RHOBTB3, ABCC12, ERCC6, F2R, STAG2,
P2RY8, ZNF24, STPG4, LCN2, PPIF, FGFR1OP2, CEP152, TAC3, TLK2, POU3F1, POLR2H, SHE, RPS11, ZNF563, NIPBL, COL28A1, NFIX, COLCA1, DCP2, NCOR2, LIAS, RPS6, LOC646890, C9orf85, GUSBP11,
OASL, SECISBP2, TAF10, TRIM24, MAN1A1, MNAT1, UBE2NL, UHRF2, CFAP95, TPRKB, LIMA1, RPL10A, GRSF1, PPP1CC, CRIPT, ZFY, NOC3L, RPS6KB1, ATAD2B, CCDC14, BNIP3L, ARB2A, FLJ37035, SLC39A8, ANXA7,
MRPS16, RRM1, SLC6A20, PIGM, PRTFDC1, LPL, LOC646050, WDR62, CDC7, FGF23, ZNF483
